Organism: Homo sapiens
Source: miEAA, miRTarBase mature

microRNAs (1):
- hsa-miR-3187-3p

microRNA set: THAP4
